# Perivascular cells, Brain

Organism: Mus musculus
Source: singleCellBase
Tissue: Brain

Markers, PMID 32702313 (3):
- Apoe (apolipoprotein E)
- Mrc1 (mannose receptor, C type 1)
- Cc74

Subtypes: Perivascular mf
Papers: Microglia Require CD4 T Cells to Complete the Fetalto-Adult Transition
